Organism: Homo sapiens
Source: Enrichr library PheWeb 2019
Set type: genes mapped to variants associated with a trait
Resource: http://pheweb.sph.umich.edu/

Genes (26):
- DDX39B (DExD-box helicase 39B)
- PRKX (protein kinase cAMP-dependent X-linked catalytic subunit)
- SAMM50 (SAMM50 sorting and assembly machinery component)
- FAM135B (family with sequence similarity 135 member B)
- GTF2I (general transcription factor IIi)
- C11orf87 (chromosome 11 open reading frame 87)
- HLA-DRB5 (major histocompatibility complex, class II, DR beta 5)
- BSX (brain specific homeobox)
- TMCO5A (transmembrane and coiled-coil domains 5A)
- ZNF644 (zinc finger protein 644)
- COL22A1 (collagen type XXII alpha 1 chain)
- BMF (Bcl2 modifying factor)
- SERPINA1 (serpin family A member 1)
- ATP6V1G2-DDX39B (ATP6V1G2-DDX39B readthrough (NMD candidate))
- PNPLA3 (patatin like domain 3, 1-acylglycerol-3-phosphate O-acyltransferase)
- ADARB2 (adenosine deaminase RNA specific B2 (inactive))
- DLGAP1 (DLG associated protein 1)
- HLA-DRB1 (major histocompatibility complex, class II, DR beta 1)
- FMR1 (fragile X messenger ribonucleoprotein 1)
- BCL11B (BCL11 transcription factor B)
- ADD2 (adducin 2)
- CDHR3 (cadherin related family member 3)
- FAM9B (family with sequence similarity 9 member B)
- SH3GL2 (SH3 domain containing GRB2 like 2, endophilin A1)
- NRCAM (neuronal cell adhesion molecule)
- DGKB (diacylglycerol kinase beta)

Set: Liver abscess and sequelae of chronic liver disease
